Disease: myoclonic dystonia 11
Species: Mus musculus
Database: Rat Genome Database disease ontology annotations
Description: A myoclonic dystonia that is characterized by myoclonic jerks affecting mostly proximal muscles, and has material basis in autosomal dominant inheritance of heterozygous mutation in the epsilon-sarcoglycan gene (SGCE) on chromosome 7q21.
Identifier: DOID:0090034
Synonyms: dystonia 11; DYT11; SGCE-related condition; SGCE-RELATED DISORDERS
Parent terms: is a autosomal dominant disease; is a myoclonic dystonia
Evidence codes: IAGP association of genotype and phenotype; ISO sequence orthology

Genes annotated directly (1):
- Sgce (sarcoglycan, epsilon): IAGP from MouseDO; ISO from OMIM; ISO from ClinVar PMID:12821748
